Organism: Macaca mulatta
Source: Gene Ontology annotations
Aspect: biological process
Evidence codes: IEA electronic annotation

Genes annotated directly (2):
- MRAP (melanocortin 2 receptor accessory protein): involved in, IEA
- NOS1 (nitric oxide synthase 1): involved in, IEA

GO term: positive regulation of adenylate cyclase-activating G protein-coupled receptor signaling pathway
Any process that activates or increases the frequency, rate or extent of an adenylate cyclase-activating G protein-coupled receptor signaling pathway.
Identifier: GO:0106071
Synonyms: positive regulation of adenylate cyclase-activating G-protein coupled receptor signaling pathway
Parent terms: is a positive regulation of G protein-coupled receptor signaling pathway; is a regulation of adenylate cyclase-activating G protein-coupled receptor signaling pathway
Regulates: positively regulates adenylate cyclase-activating G protein-coupled receptor signaling pathway
